Kinase: CLK3 (CDC like kinase 3)
Species: Homo sapiens
Database: KEA3, The Kinase Library library
Content: substrates predicted from peptide-array kinase motifs

Predicted substrates (645):
ABCC5, ABL1, ACIN1, ADCY6, ADD1, ADD2, ADD3, ADRA1D, ADRB1, AFF4, AGGF1, AHDC1, AHNAK, AKAP12, AKAP17A, ALS2, AMPH, ANK1, ANK2, ANKLE1, ANKRD13D, ANKRD6, ANKZF1, ANLN, AP3D1,
APBA1, APC, ARGLU1, ARHGAP17, ARHGAP45, ARHGAP9, ARHGEF11, ARHGEF18, ARHGEF37, ASAP1, ASAP3, ASCL2, ATN1, ATP2B1, AUTS2, BACH2, BAG3, BAHD1, BAIAP2L2, BAZ1A, BAZ1B, BCL2L12, BCL3, BCLAF1, BICD1,
BICRA, BLM, BLTP3A, BOP1, BRAF, BRMS1L, BSN, BTBD7, BUB1B, BUD13, CACTIN, CAMSAP1, CAMSAP2, CARHSP1, CASKIN1, CASS4, CCAR1, CCDC187, CCDC6, CCDC61, CCDC9, CCDC97, CCNB2, CCNF, CCNK,
CCSAP, CCT8, CDC20, CDC25B, CDC42BPG, CDC42EP1, CDCA5, CDK13, CDR2, CDT1, CENPA, CENPI, CEP135, CEP164, CEP170B, CEP350, CEP41, CEP43, CEP72, CEP89, CETN2, CHD7, CHERP, CIC, CIT,
CKAP2, CLASP2, CLIC6, CLINT1, CLK3, CMYA5, CNOT12, COBLL1, COIL, COL7A1, CRACD, CREBZF, CROCC, CRYBG1, CRYBG3, CSPP1, CT83, CTNND1, CUL9, CWC22, CXCL16, CYS1, DAB1, DCHS1, DCP1B,
DCUN1D5, DDX23, DDX24, DEF6, DENND1A, DGKZ, DLG5, DNAAF2, DNAJB2, DNLZ, DNM3, DNMT1, DONSON, DOT1L, DROSHA, DSP, DUSP9, EFCAB7, EFHC2, EGLN2, EHBP1L1, EI24, EIF3A, ELAC1, ELL,
EMILIN1, ENOX1, ENOX2, EP400, EPB41L2, EPB41L4B, EPS8, EPS8L3, ERI1, ERMP1, EXOC3L2, EYA1, EYA4, FAM110A, FAM171A1, FAM171B, FBRS, FGD2, FHIP1B, FIP1L1, FKBP15, FMNL1, FMNL2, FOXL2, FOXM1,
FOXO1, FRMD4B, GAREM1, GAS2L1, GATAD2A, GIGYF2, GLCCI1, GLYR1, GMIP, GPRIN1, GPSM3, GRAMD1B, GSE1, GTF2I, GTF3C2, GZF1, H1-1, H1-2, H1-3, H1-4, H1-5, HADHA, HAUS8, HDAC5, HDLBP,
HELZ, HERC2, HEXIM1, HIC1, HINT3, HIVEP2, HIVEP3, HMGB1, HMGN3, HMOX1, HNRNPU, HNRNPUL1, HOXD9, HPS3, HPS6, HR, HSF1, HTATSF1, ICE1, IFNAR2, ILF3, ILKAP, INAVA, INCENP, INO80C,
INPPL1, IP6K1, IRAK1, IRF2BP1, IRF2BP2, IRF2BPL, IRS4, IRX3, ITCH, ITPKB, JAG2, JARID2, KANK3, KAT5, KATNA1, KBTBD11, KCNB1, KCTD2, KDF1, KHNYN, KIAA1671, KIF1A, KIF1C, KIF26A, KIF3A,
KIFC2, KLHL22, KLRG2, KMT2B, KPNA1, KRAS, KRI1, LATS1, LBR, LCP2, LEMD2, LEMD3, LHX2, LIMCH1, LRBA, LRFN4, LRWD1, LUC7L2, LYSMD2, MACROH2A1, MADD, MAFA, MAGI1, MAGI3, MAGIX,
MAP1A, MAP1S, MAP2, MAP2K1, MAP3K1, MAP3K11, MAP3K2, MAP3K6, MAP4, MAP7D1, MARVELD3, MAST1, MAST2, MAST3, MBOAT7, MED12, MED9, MEF2D, METAP2, METTL14, MICAL3, MICALL2, MIER1, MISP3, MKI67,
MLXIP, MMACHC, MNMIP1, MNX1, MON1B, MPHOSPH8, MPLKIP, MPRIP, MSL1, MTCL1, MTX1, MYBBP1A, MYH7, MYH9, MYO18B, MYO9A, MYO9B, MYOZ2, MYT1, MZT2B, NASP, NCBP3, NCKAP5L, NCOA2, NCOA5,
NCOR1, NCOR2, NEFH, NEFM, NELFB, NFATC4, NFRKB, NHSL3, NISCH, NKD1, NKX2-4, NKX2-5, NOC2L, NOM1, NOP56, NOTO, NPIPB11, NPIPB13, NPIPB3, NPIPB4, NPIPB5, NR1D1, NUP160, OBSCN, OGFRL1,
OLR1, OPALIN, OPHN1, ORAI1, ORC1, OTUD5, PAGR1, PAK4, PAK6, PALLD, PALM, PALMD, PAPOLA, PARD3, PARD3B, PARP2, PAXX, PCDH1, PCLO, PCNT, PCYT1A, PDHX, PDS5B, PDZD2, PEAR1,
PEG10, PELP1, PERM1, PHACTR3, PHF2, PHF20, PHF3, PHF6, PHLDA2, PHLDB1, PHLPP1, PHRF1, PIK3R2, PITPNM2, PKN3, PLCL2, PLEKHA5, PLEKHA6, PLEKHG2, PLEKHG5, PLEKHN1, PLEKHO1, PLEKHO2, PLK4, PLPPR4,
POGZ, POLQ, POM121, PPFIA3, PPIL4, PPIP5K2, PPM1D, PPM1J, PPP1R13L, PPP1R18, PPP1R1A, PPP1R35, PPP1R37, PPP1R3D, PRDM2, PRKAG2, PROB1, PROSER3, PRP4K, PRPF38B, PRR11, PRR14, PRR36, PRRC2B, PRRT3,
PRUNE2, PSIP1, PSMD1, PTBP3, PTPN12, RAB11FIP5, RAB44, RALA, RALBP1, RASAL2, RBBP6, RBL1, RBM10, RBM12B, RBM14, RBM15, RBM17, RBM23, RBM39, RBM8A, RBMXL1, RECQL5, REM2, RERE, REV3L,
REXO1, RFTN1, RGS14, RIMBP2, RIN2, RLIM, RNF38, RNF5, RNMT, RNPS1, RPAP1, RPGR, RPRD1B, RPRD2, RPS6KA4, RRAS2, RSF1, RSL1D1, RSRC2, SAAL1, SAC3D1, SAP130, SATB2, SCAF1, SCAF11,
SCAP, SCARF2, SCX, SELENON, SET, SETD1A, SETD1B, SETD2, SF1, SFSWAP, SGIP1, SH2B2, SHANK3, SHROOM3, SIGLEC10, SIPA1L3, SIRT2, SIRT6, SKOR1, SLAIN2, SLBP, SLC12A5, SLC7A2, SLX4, SMAP1,
SMARCC1, SMARCC2, SMC4, SNX11, SNX22, SOBP, SORBS1, SORBS2, SOWAHB, SOX18, SPAG1, SPEG, SPEN, SPINDOC, SPTBN1, SRCAP, SRCIN1, SRRM1, SRRM2, SRRT, SRSF11, SRSF2, SRSF3, SRSF8, STYXL2,
SYDE1, SYDE2, SYN1, SYNJ1, SYNJ2, SYNPO, SYNPO2, SYNPO2L, TACC2, TAF3, TAF4, TAF6, TANC2, TASOR, TBC1D10B, TBC1D2, TBC1D2B, TBX2, TBX3, TCEA3, TCF20, TEP1, TESK1, TGFB1I1, THOC2,
THRAP3, TIGD5, TIPIN, TJAP1, TJP1, TJP2, TLCD2, TMCC2, TMEM184A, TMIGD2, TMPRSS13, TNFRSF1A, TNRC18, TNRC6A, TP53BP1, TP53BP2, TP63, TPR, TPRN, TRA2A, TRIM3, TRIM32, TRIOBP, TRIP12, TRRAP,
TSC22D4, TTC9, TTN, TXNRD3, TYMP, UBA6, UBAC1, UBE2O, UBR4, UBR5, UBXN7, UHRF1, UHRF2, UNG, USB1, USP14, USP15, USP36, USP42, VASH1, VAT1, VPS13C, VPS35, WAC, WAPL,
WDR4, WDR62, WEE1, WIPF1, WIZ, WNK1, WRAP53, WRNIP1, WTIP, XAF1, YAF2, YTHDC1, ZBED4, ZC3H12A, ZC3H13, ZC3H18, ZC3H7B, ZC3HC1, ZCCHC7, ZDHHC14, ZDHHC8, ZFHX3, ZFP36, ZFP91, ZFPL1,
ZFPM1, ZMYND8, ZNF106, ZNF219, ZNF264, ZNF318, ZNF335, ZNF354A, ZNF385A, ZNF408, ZNF532, ZNF629, ZNF687, ZNF691, ZNF703, ZNF777, ZNF837, ZRSR2, ZSCAN29, ZZZ3
